Apoptosis - multiple species
Mus musculus, miEAA, KEGG mature

microRNAs (131):
mmu-miR-106b-5p, mmu-miR-10a-5p, mmu-miR-10b-5p, mmu-miR-1187, mmu-miR-1188-5p, mmu-miR-1195, mmu-miR-1198-5p, mmu-miR-1199-5p, mmu-miR-124-3p, mmu-miR-125b-5p, mmu-miR-129-1-3p, mmu-miR-129-2-3p, mmu-miR-133a-3p, mmu-miR-134-5p, mmu-miR-136-5p, mmu-miR-138-5p, mmu-miR-139-5p, mmu-miR-142a-5p, mmu-miR-143-3p, mmu-miR-149-5p, mmu-miR-150-5p, mmu-miR-155-5p, mmu-miR-15a-5p, mmu-miR-16-5p, mmu-miR-17-5p,
mmu-miR-181a-5p, mmu-miR-181b-5p, mmu-miR-1896, mmu-miR-1904, mmu-miR-1941-5p, mmu-miR-1955-3p, mmu-miR-195a-5p, mmu-miR-1968-5p, mmu-miR-1b-5p, mmu-miR-203-3p, mmu-miR-204-5p, mmu-miR-210-3p, mmu-miR-223-3p, mmu-miR-23a-3p, mmu-miR-23a-5p, mmu-miR-24-3p, mmu-miR-26a-5p, mmu-miR-27a-3p, mmu-miR-290a-5p, mmu-miR-292a-5p, mmu-miR-297a-5p, mmu-miR-297b-3p, mmu-miR-297b-5p, mmu-miR-297c-5p, mmu-miR-298-5p,
mmu-miR-29b-3p, mmu-miR-301b-3p, mmu-miR-3071-5p, mmu-miR-3075-5p, mmu-miR-3079-5p, mmu-miR-3082-5p, mmu-miR-3089-5p, mmu-miR-3095-5p, mmu-miR-3098-3p, mmu-miR-30e-5p, mmu-miR-3102-5p, mmu-miR-3105-3p, mmu-miR-3106-5p, mmu-miR-3110-5p, mmu-miR-329-3p, mmu-miR-338-5p, mmu-miR-339-5p, mmu-miR-340-5p, mmu-miR-342-3p, mmu-miR-344-3p, mmu-miR-344c-3p, mmu-miR-3471, mmu-miR-34a-5p, mmu-miR-3572-3p, mmu-miR-362-3p,
mmu-miR-362-5p, mmu-miR-363-5p, mmu-miR-377-3p, mmu-miR-381-3p, mmu-miR-425-5p, mmu-miR-429-3p, mmu-miR-434-3p, mmu-miR-449a-5p, mmu-miR-451a, mmu-miR-466a-3p, mmu-miR-466a-5p, mmu-miR-466b-3p, mmu-miR-466c-3p, mmu-miR-466d-3p, mmu-miR-466d-5p, mmu-miR-466e-3p, mmu-miR-466e-5p, mmu-miR-466f-3p, mmu-miR-466h-3p, mmu-miR-466i-3p, mmu-miR-466i-5p, mmu-miR-466k, mmu-miR-466l-5p, mmu-miR-466m-3p, mmu-miR-466o-3p,
mmu-miR-466p-3p, mmu-miR-466p-5p, mmu-miR-466q, mmu-miR-467a-5p, mmu-miR-467f, mmu-miR-467g, mmu-miR-468-3p, mmu-miR-497a-5p, mmu-miR-500-3p, mmu-miR-501-3p, mmu-miR-503-5p, mmu-miR-511-3p, mmu-miR-511-5p, mmu-miR-5119, mmu-miR-5125, mmu-miR-5127, mmu-miR-5135, mmu-miR-539-3p, mmu-miR-541-5p, mmu-miR-546, mmu-miR-654-3p, mmu-miR-665-3p, mmu-miR-679-5p, mmu-miR-706, mmu-miR-709,
mmu-miR-7b-5p, mmu-miR-876-5p, mmu-miR-878-5p, mmu-miR-881-3p, mmu-miR-9-5p, mmu-miR-92a-2-5p
